developmental and epileptic encephalopathy 101
Homo sapiens, Alliance of Genome Resources disease annotations

A developmental and epileptic encephalopathy characterized by early infantile epileptic encephalopathy and severe global developmental delay that has material basis in homozygous mutation in the GRIN1 gene on chromosome 9q34.

Identifier: DOID:0070387
Synonyms: DEE101; early infantile epileptic encephalopathy 101
Parent terms: is a autosomal recessive disease; is a developmental and epileptic encephalopathy
Evidence codes: IAGP association of genotype and phenotype; IEA electronic annotation

Associated genes (1):
- GRIN1 (glutamate ionotropic receptor NMDA type subunit 1): implicated via orthology, IEA based on grin1b (Dre) | implicated, IAGP
